# CYP7B1-related disorder of oxysterol accumulation

Organism: Homo sapiens
Source: GenCC gene-disease validity submissions

Genes (1):
- CYP7B1 (cytochrome P450 family 7 subfamily B member 1): definitive (autosomal recessive, ClinGen) PMID:9802883 PMID:10748048

Identifier: MONDO:1060107
